Transcription factor: ZNF816 (zinc finger protein 816)
Species: Homo sapiens
Database: ChEA3 tissue library, other lower GI
Content: genes co-expressed with the factor in samples of this tissue

Co-expressed genes (300):
WDR89 DENND6A KLRA1P ZNF702P ZNF137P ROCK1 ANKRD18EP TMF1 ZNF845 ZNF404 IFT70A HYCC2 ZNF256 ZNF761 FAM149B1 TLCD4-RWDD3 BCLAF3 THUMPD3 ZNF140 PGGT1B ZNF525 CREB1 VDAC1P8 IFT70B ADCY10P1
ZNF28 GNPNAT1 ZNF23 DPY19L4 SNX16 C21orf91 TEX21P ALG1L2 XX-CR54.1 OBI1 ALG10 OR2C3 CCSAP ZNF564 LL22NC03-80A10.6 DONSON LDHAL6FP SMURF2 RP5-1173I20.1 RCAN3 ZNF322 TMEM260 HNRNPU ZNF468 ROCK1P1
ZNF518A RP11-204M4.2 RP11-160C18.2 MOSMO ZNF718 BMS1P10 CTD-2331H12.8 KLRC4-KLRK1 RRN3P1 PLGLB1 B4GALT6 PFN1P2 API5 ANKRD6 IMPA1 MFAP3L ZDHHC20 SYNJ2BP ABC14-864958H18.2 ZFP90 ZNF883 TAF1A ZNF816-ZNF321P ERLEC1P1 C5orf34
RP11-814E24.3 RAB40A SEC22B MARK1 GRPEL2 RXYLT1 HEATR3 RP11-504P24.3 BMS1P22 SPIN4 RMDN2 UBE2Q2 RP11-266K4.1 NSUN3 CTD-2104P17.1 UTS2B LRRC37A6P MOB1A TAOK1 TMEM167A CCT6A3P RP11-496H1.1 CTD-2083E4.5 UBE2Q2P2 ZNF470
ARK2N OSGEPL1 ZNF605 PEX1 ALG10B ZNF529 ZNF550 TM4SF18 GNRHR METTL15 RP11-1023L17.1 RAB11FIP2 CSNK1A1 EIF2AK3 CPEB2 C3orf38 RP11-159D12.5 ZNF197 CUL5 RP5-1021I20.4 ANKRD20A19P FPGT-TNNI3K ANKEF1 ZNF345 SNX18P3
ATOSA RAB28P5 TPTE2P2 ZNF813 RNF2 SLC30A5 TTBK2 SEPTIN14P19 USP6NL CTDSPL2 WRN RBM12B MIS12 EPB41L5 ZKSCAN7 ZNF721 RPS6KB1 CBR4 ZNF614 YAP1 BP-21264C1.1 NPM1P37 ZNF736 AC011043.2 AC011841.1
SHQ1 CTD-2062F14.2 MRPS31P4 RNF14 CTB-16J4.1 ERCC8 BEND3 CSNK1A1P1 ZNF812P NBEAP3 MIER3 TMEM128 ZNF569 ZNF615 SMAD1 RASGRP1 C2orf69 AASDHPPT FBXL13 DNAJB14 ARHGAP11B HNRNPA1P16 BEND3P1 RP11-335G20.7 SLC6A17
RGPD2 ZNF549 TIAL1 ADSS2 CEPT1 CC2D2B HDX CASP8AP2 RP11-815J4.6 ZNF860 ZNF675 AEBP2 PLEKHA2 GOLM2 ZNF17 WEE2 PAXBP1 INO80D MMAA GUSBP1 PDE6C AC007875.2 IQCH PPP4R2 ZNF780B
RAB18 ZNF267 SHLD2 NPIPB9 ZNF441 CTD-2245F17.3 PUS7L RP11-488L18.4 MTERF1 TMEM209 MFAP3 ERI2 STAT4 CFAP47 ATP5F1AP10 ZNF887P ORC2 GABPA NDUFV2P1 ADO RP11-271K11.5 ZNF823 LRP8 SLC38A6 DDIT4L
CHSY3 ZNF180 RAD17 HERC5 ZRANB2 FSD2 AC097374.2 LRRC37BP1 RP11-481A20.10 ZNF107 RBAK NSD3 ERI1 AC009120.3 ZNF626 ZNF493 KLRK1 KLHL42 LMLN CFAP44 DYNC1LI2 RPRD1A CHRFAM7A ZNF799 UHRF2
FAM220A TMC3 SLC35A3 TAS2R20 CTC-459F4.6 EFCAB13 ANKRD18DP STK31 STX6 SRD5A2 MRPS31P5 ZNF595 ORC3 FAM153A ZNF253 KANSL1L ZNF737 NARS2 ZBED5 ZNF596 DPY19L2P2 TAB3 ZNF699 NSUN6 ZBTB1
CECR7 RPS3AP46 LNX1 AC008914.1 TMEM62 AMD1 L3HYPDH FAM231D MTAP PAQR5 NAB1 ZNF41 SUZ12 G2E3 ZNF117 SMG1P2 FAR2P4 SYT16 CD96 NPAP1 GALNT7 LRRC7 ZNF286B BRMS1L RP11-64D22.1
